body muscle cell
Caenorhabditis elegans, WormBase anatomy annotations

any muscle cell that is not pharyngeal.

Identifier: WBbt:0007810
Parent terms: is a muscle cell
Child terms with annotated genes: smooth muscle (1245); intestinal muscle (930); diagonal muscle (35); vulval muscle (1305); body wall muscle cell (1887); gubernacular muscle (24); longitudinal male muscle (17); oblique male muscle (23); spicule muscle (33)
Further genes annotated only to more specific terms: 3725

Genes expressed here (1):
- ins-3 (putative insulin-like peptide beta-type 3): WBPaper00042184
